# TG(24:1(15Z)/18:3(9Z,12Z,15Z)/24:1(15Z))

Organism: Homo sapiens
Source: Harmonizome dataset HMDB Metabolites of Enzymes
Set type: metabolite
Association: protein-metabolite associations by manual literature curation
Measurement: association by literature curation

Genes (34):
- CPT1B (carnitine palmitoyltransferase 1B)
- DGAT1 (diacylglycerol O-acyltransferase 1)
- APOE (apolipoprotein E)
- APOB (apolipoprotein B)
- PNLIP (pancreatic lipase)
- MOGAT3 (monoacylglycerol O-acyltransferase 3)
- SLC27A1 (solute carrier family 27 member 1)
- DGAT2 (diacylglycerol O-acyltransferase 2)
- LIPC (lipase C, hepatic type)
- MOGAT1 (monoacylglycerol O-acyltransferase 1)
- LIPF (lipase F, gastric type)
- APOA5 (apolipoprotein A5)
- PLB1 (phospholipase B1)
- CD36 (CD36 molecule (CD36 blood group))
- CES1 (carboxylesterase 1)
- CETP (cholesteryl ester transfer protein)
- APOA4 (apolipoprotein A4)
- PNLIPRP1 (pancreatic lipase related protein 1)
- LPL (lipoprotein lipase)
- LIPG (lipase G, endothelial type)
- LIPA (lipase A, lysosomal acid type)
- PNPLA4 (patatin like domain 4, phospholipase and triacylglycerol lipase)
- P4HB (prolyl 4-hydroxylase subunit beta)
- CEL (carboxyl ester lipase)
- MGLL (monoglyceride lipase)
- MTTP (microsomal triglyceride transfer protein)
- PNPLA3 (patatin like domain 3, 1-acylglycerol-3-phosphate O-acyltransferase)
- MOGAT2 (monoacylglycerol O-acyltransferase 2)
- LIPE (lipase E, hormone sensitive type)
- PNLIPRP2 (pancreatic lipase related protein 2 (gene/pseudogene))
- APOC3 (apolipoprotein C3)
- CPT1A (carnitine palmitoyltransferase 1A)
- APOA1 (apolipoprotein A1)
- CPT2 (carnitine palmitoyltransferase 2)

Link: http://www.hmdb.ca/metabolites/HMDB52285
